polyamine oxidase activity
Homo sapiens, Gene Ontology annotations

Catalysis of the oxidative degradation or interconversion of polyamines.

Identifier: GO:0046592
Parent terms: is a oxidoreductase activity, acting on the CH-NH group of donors, oxygen as acceptor
Child terms with annotated genes: spermine oxidase activity (1); N(1)-acetylpolyamine oxidase activity (1)
Aspect: molecular function
Evidence codes: IBA biological aspect of ancestor; IDA direct assay; IEA electronic annotation

Genes annotated directly (2):
- PAOX (polyamine oxidase): enables, IDA PMID:16354669; IBA; IEA
- SMOX (spermine oxidase): enables, IBA; IEA
